Phenotype: dysmyelination
Species: Mus musculus
Database: Mouse Genome Informatics, Mammalian Phenotype annotations of single-gene genotypes
Description: reduced amount of myelin present in the form of a myelin sheath surrounding an axon due to defects in the synthesis and formation of myelin
Identifier: MP:0013438
Synonyms: hypomyelination; reduced myelination
Parent terms: is a abnormal myelination

Genes whose perturbation gives this phenotype (20):
- 2310061I04Rik (RIKEN cDNA 2310061I04 gene): 2310061I04Rik<m1Ifd>/2310061I04Rik<m1Ifd> PMID:39631040
- Mpz (myelin protein zero): Mpz<tm1Msch>/Mpz<+> PMID:30239779; Mpz<tm3.1Wra>/Mpz<tm3.1Wra> PMID:22689911; Mpz<tm1.1Wra>/Mpz<+> PMID:30239779; 1 more
- 9630013A20Rik (RIKEN cDNA 9630013A20 gene): 9630013A20Rik<em1Qrlu>/9630013A20Rik<em1Qrlu> PMID:28041882
- Plp1 (proteolipid protein (myelin) 1): Plp1<jp-rsh>/Y PMID:20091761; Plp1<tm1Kan>/Y PMID:27504968
- Gdap1 (ganglioside-induced differentiation-associated-protein 1): Gdap1<tm1.1Ics>/Gdap1<tm1.1Ics> PMID:24480485
- Akr1c14 (aldo-keto reductase family 1, member C14): Akr1c14<tm1.1Penn>/Akr1c14<tm1.1Penn> PMID:34400844
- Sox10 (SRY (sex determining region Y)-box 10): Sox10<gt>/Sox10<gt> PMID:25399070
- Ccr10 (C-C motif chemokine receptor 10): Ccr10/Cntnap1<tm1Bhat>/Ccr10/Cntnap1<tm1Bhat> PMID:37862170
- Ppm1l (protein phosphatase 1 (formerly 2C)-like): Ppm1l<tm1Tkoba>/Ppm1l<tm1Tkoba> PMID:27680501
- Htt (huntingtin): Htt<tm2Detl>/Htt<+> PMID:25609071
- Mag (myelin-associated glycoprotein): Mag<tm1Mtg>/Mag<tm1Mtg> PMID:27504968
- Cnp (2',3'-cyclic nucleotide 3' phosphodiesterase): Cnp<tm1(cre)Kan>/Cnp<tm1(cre)Kan> PMID:27504968
- Pah (phenylalanine hydroxylase): Pah<em1Skym>/Pah<em1Skym> PMID:33790381
- Cyth1 (cytohesin 1): Cyth1<tm1Jya>/Cyth1<tm1Jya> PMID:23012656
- Bcas1 (brain enriched myelin associated protein 1): Bcas1<tm1Himo>/Bcas1<tm1Himo> PMID:28230289
- tsl: tsl/tsl
- Ccdc39 (coiled-coil domain containing 39): Ccdc39<prh>/Ccdc39<prh> PMID:29317443
- Cntnap1 (contactin associated protein-like 1): Ccr10/Cntnap1<tm1Bhat>/Ccr10/Cntnap1<tm1Bhat> PMID:37862170; Cntnap1<em1Bhat>/Ccr10/Cntnap1<tm1Bhat> PMID:37862170; Cntnap1<em2Bhat>/Ccr10/Cntnap1<tm1Bhat> PMID:37862170
- Tubb4a (tubulin, beta 4A class IVA): Tubb4a<em1Avan>/Tubb4a<em1Avan> PMID:32463361; Tubb4a<em1Avan>/Tubb4a<+> PMID:32463361; Tubb4a<Jit>/Tubb4a<Jit> PMID:35171680; 2 more
- Pmp22 (peripheral myelin protein 22): Pmp22<Tr-J>/? PMID:12090404
